Phenotype: head (part 1 of 5)
Species: Danio rerio
Database: ZFIN single-gene phenotypes, by affected structure or process
Description: Organism subdivision which is the part of the body which consists of the cranial and pharyngeal regions.
Identifier: ZFA:0001114
Parent terms: is a organism subdivision
Child terms with annotated genes: eye (2083); naris (2); oral region (453); barbel (6); cranium (955); cranial vasculature (214); pharyngeal arch (886); maxillary barbel (1); snout (3); cranial motor neuron (14); facial lymphatic network (8); cephalic mesoderm (1)
Aspect: zebrafish anatomy
Further genes annotated only to more specific terms: 1754

Genes whose perturbation gives this phenotype (1354):
- abcb6a: (melanocyte decreased amount) AB + MO3-abcb6a + MO4-abcb6a ZDB-PUB-140415-1; (melanocyte decreased amount) AB + MO5-abcb6a + MO6-abcb6a ZDB-PUB-140415-1
- abce1: (decreased size) abce1<hi2453Tg/hi2453Tg> ZDB-PUB-040708-1
- abhd11: (decreased size) abhd11<hi3305Tg/hi3305Tg> ZDB-PUB-040708-1; (shape) abhd11<hi3305Tg/hi3305Tg> ZDB-PUB-040708-1
- abhd12: (decreased length) WT + MO3-abhd12 ZDB-PUB-161129-6
- acadvl: (decreased size) WT + MO1-acadvl ZDB-PUB-141203-70
- acd: (opaque) WT + MO1-acd ZDB-PUB-110214-36; (opaque) WT + MO2-acd ZDB-PUB-110214-36
- acsl4b: (decreased size) WT + MO1-acsl4b ZDB-PUB-180929-4
- actl6a: (edematous) actl6a<hi1072Tg/hi1072Tg> ZDB-PUB-040708-1; (decreased size) actl6a<hi1072Tg/hi1072Tg> ZDB-PUB-040708-1
- acvrl1: (edematous) acvrl1<y6/y6> (AB) ZDB-PUB-020820-13; (blood vessel hemorrhagic) acvrl1<ft09e/+> ZDB-PUB-191213-6
- adamts3: (decreased amount) WT + CRISPR1-adamts3 + CRISPR2-adamts3 + CRISPR3-adamts3 + CRISPR4-adamts3 ZDB-PUB-220519-10
- adar: (deformed) AB + MO3-adar ZDB-PUB-220922-9
- adarb1a (adenosine deaminase RNA specific B1a): (decreased size) WT + MO1-adarb1a + MO4-tp53 ZDB-PUB-140514-8; (decreased size) WT + MO2-adarb1a ZDB-PUB-140514-8; (apoptotic process increased process quality) WT + MO1-adarb1a ZDB-PUB-140514-8; 2 more
- adgrv1: (decreased diameter) WT + CRISPR2-adgrv1 + CRISPR4-adgrv1 ZDB-PUB-250121-4
- adnpa: (decreased size) WT + MO1-adnpa ZDB-PUB-121019-39
- adnpb: (decreased size) WT + MO1-adnpb ZDB-PUB-121019-39
- adrb2b: (decreased size) WT + MO1-adrb2b ZDB-PUB-090629-12
- adrb3b: (shape) WT + MO1-adrb3b ZDB-PUB-090629-12; (malformed) WT + MO1-adrb3b ZDB-PUB-090629-12
- adss2l: (decreased size) adssl<hi1433Tg/hi1433Tg> ZDB-PUB-040708-1
- adtrp1 (androgen dependent TFPI regulating protein 1): (hemorrhagic) y1Tg + MO3-adtrp1 + MO4-tp53 ZDB-PUB-181221-11; (hemorrhagic) y1Tg + MO4-adtrp1 + MO4-tp53 ZDB-PUB-181221-11
- aff3: (decreased width) AB + CRISPR1-aff3 + CRISPR2-aff3 ZDB-PUB-240530-11; (morphology) AB + CRISPR1-aff3 + CRISPR2-aff3 ZDB-PUB-240530-11
- afp4: (malformed) WT + MO2-afp4 + MO3-afp4 ZDB-PUB-140712-4; (malformed) WT + MO2-afp4 ZDB-PUB-140712-4
- agap1: (necrotic) TU + MO1-agap1 ZDB-PUB-191110-4
- ahctf1 (AT-hook containing transcription factor 1): (decreased size) ahctf1<ti262c/ti262c> ZDB-PUB-090406-2; (shape) ahctf1<ti262c/ti262c> ZDB-PUB-090406-2
- ahr1a: (decreased amount) AB + MO3-ahr1a ZDB-PUB-190804-2
- ahsa1b: (decreased amount) ahsa1b<mb26/mb26> ZDB-PUB-220714-11; (decreased distribution) ahsa1b<mb26/mb26> ZDB-PUB-220714-11; (absent) ahsa1b<mb25/mb25> ZDB-PUB-220714-11
- aipl2: (increased amount) aipl2<s341/s341> ZDB-PUB-200131-6
- airim: (circular) airim<hi572Tg/hi572Tg> ZDB-PUB-040708-1; (decreased size) airim<hi572Tg/hi572Tg> ZDB-PUB-040708-1
- akt2: (opaque) WT + MO2-akt2 ZDB-PUB-100408-8; (opaque) WT + MO1-akt2 ZDB-PUB-100408-8
- aldh1a2: (notochord has fewer parts of type notochord cell) aldh1a2<i26/i26> ZDB-PUB-011002-4; (misaligned with trunk) aldh1a2<i26/+>; aldh1a2<nz15/+> (TU) ZDB-PUB-110719-34; (misaligned with trunk) aldh1a2<nz15/nz15> (TU) ZDB-PUB-110719-34; 3 more
- aldh1l1: (decreased size) WT + MO2-aldh1l1 ZDB-PUB-140513-121
- alox12: (hypoplastic) AB + MO1-alox12 ZDB-PUB-111207-10; (hypoplastic) AB + MO2-alox12 ZDB-PUB-111207-10
- alx1 (ALX homeobox 1): (decreased size) WT + MO2-alx1 ZDB-PUB-121019-16; (decreased size) WT + MO1-alx1 ZDB-PUB-121019-16
- ambra1a: (apoptotic) WT + MO2-ambra1a ZDB-PUB-130201-15; (decreased size) WT + MO1-ambra1a + MO4-tp53 ZDB-PUB-130201-15; (decreased size) WT + MO1-ambra1a ZDB-PUB-130201-15; 3 more
- ambra1b: (decreased size) WT + MO1-ambra1b ZDB-PUB-130201-15; (decreased size) WT + MO2-ambra1b ZDB-PUB-130201-15; (decreased size) WT + MO1-ambra1b + MO4-tp53 ZDB-PUB-130201-15; 2 more
- amer1: (malformed) WT + MO1-amer1 ZDB-PUB-070523-22; (malformed) WT + MO2-amer1 ZDB-PUB-070523-22
- ankle2 (ankyrin repeat and LEM domain containing 2): (decreased size) ankle2<oi5/oi5> (AB) ZDB-PUB-220809-14
- ano6: (decreased size) zf565Tg + MO1-ano6 ZDB-PUB-141112-7; (decreased size) zf565Tg + MO2-ano6 ZDB-PUB-141112-7
- aoi: (deformed) aoi<tr222d/tr222d> ZDB-PUB-970210-19
- ap1g1: (morphology) WT + MO2-ap1g1 ZDB-PUB-170405-7
- ap1g2 (adaptor related protein complex 1 subunit gamma 2): (morphology) WT + MO1-ap1g2 ZDB-PUB-170405-7
- ap4s1 (adaptor related protein complex 4 subunit sigma 1): (decreased size) AB + MO2-ap4s1 ZDB-PUB-200403-194
- apa: (decreased length) apa<m364/m364> (AB) ZDB-PUB-970210-31
- apc: (shape) apc<hu745/hu745> ZDB-PUB-141024-3; (decreased amount) apc<hu745/hu745> ZDB-PUB-170412-6; (decreased amount) TU + MO3-apc ZDB-PUB-170412-6
- aph1b: (decreased size) WT + MO1-aph1b ZDB-PUB-060210-19
- appb: (increased amount) appb<zf3355/zf3355> (AB) ZDB-PUB-200625-3
- arhgap35a: (decreased amount) arhgap35a<nu203/nu203>; zf103Tg ZDB-PUB-221001-6
- arhgap35b: (decreased amount) arhgap35b<nu204/nu204>; zf103Tg ZDB-PUB-221001-6
- arhgap5 (Rho GTPase activating protein 5): (decreased amount) arhgap5<nu205/nu205>; zf103Tg ZDB-PUB-221001-6
- arhgef38: (deformed) WT + CRISPR1-arhgef38 + CRISPR2-arhgef38 ZDB-PUB-221210-9; (edematous) WT + CRISPR1-arhgef38 + CRISPR2-arhgef38 ZDB-PUB-221210-9
- arhgef7b: (increased accumulation blood) arhgef7b<m292/m292> (IND) ZDB-PUB-070629-9
- arl6ip1: (decreased size) AB + MO1-arl6ip1 ZDB-PUB-120326-14; (flat) AB + MO2-arl6ip1 ZDB-PUB-090105-14; (decreased size) AB + MO2-arl6ip1 ZDB-PUB-120326-14; 2 more
- arnt2: (decreased size) arnt2<hi1715Tg/hi1715Tg> ZDB-PUB-040708-1; (cuboid) arnt2<hi1715Tg/hi1715Tg> ZDB-PUB-040708-1
- asip1: (ventral surface has extra parts of type melanocyte) asip1<iim08/iim08> ZDB-PUB-190308-8
- aspm: (decreased size) WT + MO1-aspm ZDB-PUB-110609-13
- asy: (decreased size) asy<rk12/rk12> ZDB-PUB-090422-9; (decreased size) asy<rk13/rk13> ZDB-PUB-090422-9
- atat1: (decreased size) WT + MO1-atat1 ZDB-PUB-100929-8
- atf5a: (decreased amount) AB + MO1-atf5a ZDB-PUB-220302-21
- atg5: (decreased size) TU + MO1-atg5 ZDB-PUB-111122-13; (hypoplastic) TU + MO1-atg5 ZDB-PUB-111122-13; (decreased size) AB + MO4-atg5 ZDB-PUB-140321-6; 3 more
- atg7: (decreased size) AB + MO2-atg7 ZDB-PUB-140321-6; (decreased size) AB + MO1-atg7 ZDB-PUB-140321-6
- atoh8: (hypotrophic) AB + MO1-atoh8 + MO5-tp53 ZDB-PUB-100614-28; (hypotrophic) AB + MO2-atoh8 + MO5-tp53 ZDB-PUB-100614-28
- atp1a1a.1: (surface feature shape) atp1a1a.1<hi3475Tg/hi3475Tg> ZDB-PUB-040708-1; (decreased size) atp1a1a.1<hi3475Tg/hi3475Tg> ZDB-PUB-040708-1
- atp5po: (decreased size) atp5po<hi3619Tg/hi3619Tg> ZDB-PUB-040708-1
- atp6ap1b: (decreased size) atp6ap1b<hi112Tg/hi112Tg> ZDB-PUB-040708-1; (decreased pigmentation) atp6ap1b<hi112Tg/hi112Tg> ZDB-PUB-130213-6
- atp6ap2: (decreased size) atp6ap2<hi3681Tg/hi3681Tg> ZDB-PUB-040708-1
- atp6v0ca: (decreased pigmentation) atp6v0ca<hi1207Tg/hi1207Tg> ZDB-PUB-130213-6; (decreased size) atp6v0ca<hi1207Tg/hi1207Tg> ZDB-PUB-040708-1; (decreased size) atp6v0ca<hi1207Tg/hi1207Tg> ZDB-PUB-080826-21
- atp6v0d1: (cuboid) atp6v0d1<hi2188bTg/hi2188bTg> ZDB-PUB-040708-1; (anterior-posterior axis decreased length) atp6v0d1<hi2188bTg/hi2188bTg> ZDB-PUB-040708-1; (decreased pigmentation) atp6v0d1<hi2188bTg/hi2188bTg> ZDB-PUB-130213-6
- atp6v1e1b: (decreased size) atp6v1e1b<hi577aTg/hi577aTg> ZDB-PUB-040708-1; (decreased pigmentation) atp6v1e1b<hi577aTg/hi577aTg> ZDB-PUB-130213-6
- atp6v1f: (necrotic) atp6v1f<hi1988Tg/hi1988Tg> ZDB-PUB-040708-1; (cuboid) atp6v1f<hi1988Tg/hi1988Tg> ZDB-PUB-040708-1; (decreased size) atp6v1f<hi1988Tg/hi1988Tg> ZDB-PUB-040708-1
- atp6v1h: (decreased size) atp6v1h<hi923Tg/hi923Tg> ZDB-PUB-040708-1; (decreased size) atp6v1h<hi923Tg/hi923Tg> ZDB-PUB-080826-21; (decreased pigmentation) atp6v1h<hi923Tg/hi923Tg> ZDB-PUB-130213-6
- atr: (decreased size) WT + MO2-atr ZDB-PUB-160226-15; (decreased size) WT + MO1-atr ZDB-PUB-160226-15
- aurka: (intrinsic apoptotic signaling pathway by p53 class mediator increased occurrence) WT + MO1-aurka ZDB-PUB-130204-4
- aurkb: (flat) aurkb<hi1045Tg/hi1045Tg> ZDB-PUB-040708-1
- auts2a: (decreased size) WT + MO3-auts2a ZDB-PUB-130131-8; (decreased size) WT + MO1-auts2a ZDB-PUB-130201-20; (decreased size) WT + MO2-auts2a ZDB-PUB-130201-20; 1 more
- awa: (deformed) awa<tm17/tm17> ZDB-PUB-970210-19; (decreased size) awa<tm17/tm17> ZDB-PUB-970210-19
- b3galt6: (decreased length) b3galt6<cmg20/cmg20> ZDB-PUB-201229-37; (cartilage development delayed) b3galt6<cmg20/cmg20> ZDB-PUB-201229-37; (bone mineralization delayed) b3galt6<cmg20/cmg20> ZDB-PUB-201229-37
- b3gat3: (cuboid) b3gat3<hi307Tg/hi307Tg> ZDB-PUB-040708-1; (decreased size) b3gat3<hi307Tg/hi307Tg> ZDB-PUB-040708-1
- b4galt7: (decreased size) b4galt7<hi4063aTg/hi4063aTg> ZDB-PUB-040708-1; (decreased length) AB + MO1-b4galt7 ZDB-PUB-191223-18; (circular) b4galt7<hi4063aTg/hi4063aTg> ZDB-PUB-040708-1; 4 more
- b9d2: (increased angle to trunk) b9d2<uab17/uab17> (AB) ZDB-PUB-221220-6
- bace2: (melanocyte increased amount) bace2<hu3332/hu3332> (AB) ZDB-PUB-180530-27; (increased amount) bace2<hu3332/hu3332> (AB) ZDB-PUB-180530-27
- banp: (increased amount) banp<rw337/rw337> ZDB-PUB-220810-2; (decreased amount) banp<rw337/rw337> ZDB-PUB-220810-2; (increased amount) WT + MO1-banp ZDB-PUB-220810-2; 1 more
- bap1 (BRCA1 associated deubiquitinase 1): (hemorrhagic) AB + MO1-bap1 ZDB-PUB-100105-30
- barx1: (decreased size) EKW + MO1-barx1 + MO2-barx1 ZDB-PUB-080707-2; (decreased size) EKW + MO1-barx1 ZDB-PUB-080707-2
- bbs1: (decreased size) WT + MO1-bbs1 ZDB-PUB-131107-5
- bbs10: (decreased size) WT + MO1-bbs10 ZDB-PUB-131107-5
- bbs7: (decreased size) WT + MO1-bbs7 ZDB-PUB-131107-5
- bbs9 (Bardet-Biedl syndrome 9): (decreased size) WT + MO3-bbs9 ZDB-PUB-131107-5
- bcas2: (decreased size) bcas2<hzu11/hzu11> (AB) ZDB-PUB-181130-2
- bcl11aa (BCL11 transcription factor A a): (morphology) AB + MO2-bcl11aa + MO4-tp53 ZDB-PUB-161007-22; (morphology) AB + MO2-bcl11aa ZDB-PUB-161007-22
- bcl11ab: (morphology) AB + MO1-bcl11ab ZDB-PUB-161007-22; (morphology) AB + MO1-bcl11ab + MO4-tp53 ZDB-PUB-161007-22; (decreased size) AB + MO1-bcl11ab + MO4-tp53 ZDB-PUB-161007-22
- bdnf: (decreased size) AB + MO1-bdnf ZDB-PUB-090217-4
- becn1: (decreased size) AB + MO3-becn1 ZDB-PUB-140321-6; (decreased size) AB + MO2-becn1 ZDB-PUB-140321-6
- bhmt: (decreased size) AB + MO1-bhmt ZDB-PUB-111013-4
- bicra: (decreased length) bicra<b1404/b1404> ZDB-PUB-201125-8
- birc2: (color) birc2<hi2026aTg/hi2026aTg> ZDB-PUB-040708-1; (necrotic) birc2<hi2026aTg/hi2026aTg> ZDB-PUB-040708-1
- birc5a: (decreased size) WT + MO1-birc5a + MO2-birc5a ZDB-PUB-070523-24; (decreased size) WT + MO1-birc5a ZDB-PUB-110520-12; (decreased size) y1Tg + MO3-birc5a ZDB-PUB-070523-24; 3 more
- birc5b: (decreased size) WT + MO1-birc5b ZDB-PUB-110520-12; (decreased size) WT + MO1-birc5b ZDB-PUB-090330-14; (motor neuron disorganized) WT + MO1-birc5b ZDB-PUB-090330-14
- birc6-as2: (decreased size) WT + MO1-birc6-as2 + MO2-birc6-as2 ZDB-PUB-120109-1; (decreased size) WT + MO3-birc6-as2 ZDB-PUB-120109-1
- blc: (deformed) blc<ts23/ts23> ZDB-PUB-970210-19; (deformed) blc<ty89/ty89> ZDB-PUB-970210-19; (deformed) blc<th204b/th204b> ZDB-PUB-970210-19
- blockhead: (square) blockhead<cm8> ZDB-PUB-040706-5
- bltp1: (morphology) TU + MO2-kiaa1109 ZDB-PUB-180102-1; (morphology) AB + MO1-kiaa1109 ZDB-PUB-221115-68; (morphology) TU + MO1-kiaa1109 ZDB-PUB-180102-1
- bmp10: (blood vessel hemorrhagic) bmp10<pt527/pt527> ZDB-PUB-191213-6
- bmp5: (decreased size) WT + MO1-bmp5 ZDB-PUB-050810-2
- bmp7a: (absent) bmp7a<zf3598/zf3598> ZDB-PUB-220405-18
- bob: (retracted) bob<tu255a/tu255a> ZDB-PUB-970210-21
- borcs8: (decreased size) AB/TL + CRISPR1-borcs8 + CRISPR2-borcs8 + CRISPR3-borcs8 ZDB-PUB-231222-5
- bptf: (decreased size) WT + CRISPR1-bptf ZDB-PUB-170926-13
- brd: (deformed) brd<tv59y/tv59y> ZDB-PUB-970210-19; (deformed) brd<tm46y/tm46y> ZDB-PUB-970210-19; (deformed) brd<tl41/tl41> ZDB-PUB-970210-19; 6 more
- brf1b (BRF1 general transcription factor IIIB subunit b): (decreased size) WT + CRISPR1-brf1b ZDB-PUB-150107-3; (decreased size) WT + MO4-brf1b ZDB-PUB-150107-3
- brf2: (decreased width) AB + CRISPR1-brf2 + CRISPR2-brf2 + CRISPR3-brf2 ZDB-PUB-250415-11
- bsg: (decreased size) AB + MO1-bsg ZDB-PUB-160614-3; (decreased size) AB + MO2-bsg ZDB-PUB-160614-3
- bsx: (decreased amount) WT + MO2-bsx ZDB-PUB-191012-5; (decreased amount) WT + MO1-bsx ZDB-PUB-191012-5; (decreased amount) bsx<m1376/m1376> ZDB-PUB-191012-5; 1 more
- btbd9 (BTB domain containing 9): (decreased size) WT + MO1-btbd9 ZDB-PUB-151109-1
- bub: (degenerate) bub<m450/m450> (AB) ZDB-PUB-970210-18
- bud31: (flat) bud31<hi1034aTg/hi1034aTg> ZDB-PUB-040708-1
- bysl (bystin like): (decreased size) bysl<hi3351Tg/hi3351Tg> ZDB-PUB-040708-1
- ca10a: (apoptotic) AB/TL + MO2-ca10a ZDB-PUB-150729-2; (morphology) AB/TL + MO1-ca10a ZDB-PUB-150729-2; (morphology) AB/TL + MO2-ca10a ZDB-PUB-150729-2
- ca10b: (apoptotic) AB/TL + MO2-ca10b ZDB-PUB-150729-2; (decreased size) AB/TL + MO2-ca10b ZDB-PUB-150729-2
- ca8: (morphology) AB + MO1-ca8 ZDB-PUB-121102-22
- cactin: (circular) WT + MO1-cactin ZDB-PUB-100330-40
- cad: (decreased size) cad<hi2694Tg/hi2694Tg> ZDB-PUB-040708-1; (decreased size) cad<hu10125/hu10125>; cad<hi2694Tg/hi2694Tg> ZDB-PUB-141009-4
- camk1db: (decreased size) WT + MO1-camk1db ZDB-PUB-111129-20
- camk2b2: (decreased size) WT + MO2-camk2b2 ZDB-PUB-090407-19
- camk2n2b: (decreased size) WT + MO1-camk2n2b + MO4-tp53 ZDB-PUB-101011-53
- capzb (capping actin protein of muscle Z-line subunit beta): (decreased size) capzb<hi1858bTg/hi1858bTg> ZDB-PUB-040708-1
- cars1: (decreased size) cars1<sa964/sa964> (TL) ZDB-PUB-120207-1
- caska: (decreased size) AB + MO2-caska ZDB-PUB-180426-12; (decreased size) AB + MO1-caska ZDB-PUB-180426-12
- caskb: (decreased size) AB + MO1-caskb ZDB-PUB-180426-12
- catip: (decreased size) WT + MO1-catip ZDB-PUB-140402-20
- cav1: (flat) WT + MO2-cav1 ZDB-PUB-061227-25
- cbsb: (edematous) WT + MO2-cbsb ZDB-PUB-180306-5
- ccdc32 (coiled-coil domain containing 32): (decreased size) WT + CRISPR2-ccdc32 ZDB-PUB-200422-157; (decreased size) WT + CRISPR1-ccdc32 ZDB-PUB-200422-157
- ccdc57: (increased amount) ccdc57<ouc2034/ouc2034> ZDB-PUB-230303-42; (increased angle to vertebral column) ccdc57<ouc2034/ouc2034> ZDB-PUB-230303-42
- ccm2: (decreased size) ccm2<hi296aTg/hi296aTg> ZDB-PUB-040708-1
- ccn1l2: (decreased size) s843Tg + MO2-ccn1l2 ZDB-PUB-190821-7; (decreased size) s843Tg + MO1-ccn1l2 ZDB-PUB-190821-7
- ccna2: (decreased width) ccna2<hi2696Tg/hi2696Tg> ZDB-PUB-040708-1; (pointed) ccna2<hi2696Tg/hi2696Tg> ZDB-PUB-040708-1
- ccnb1: (decreased amount) ccnb1<tu21/+>; ccnb1<zf3075/+> ZDB-PUB-190402-8; (decreased amount) ccnb1<zf3075/zf3075> ZDB-PUB-190402-8; (flat) ccnb1<hi2734Tg/hi2734Tg> ZDB-PUB-040708-1; 2 more
- ccnd1: (decreased size) WT + MO1-ccnd1 ZDB-PUB-051116-2
- ccnk (cyclin K): (deformed) WT + MO2-ccnk ZDB-PUB-180821-2; (apoptotic) WT + MO1-ccnk ZDB-PUB-180821-2; (deformed) WT + CRISPR1-ccnk ZDB-PUB-180821-2; 2 more
- ccr7 (C-C motif chemokine receptor 7): (decreased size) sd2Tg; y1Tg + MO1-ccr7 ZDB-PUB-050818-2
- cct2: (decreased size) cct2<zf3018/zf3018> ZDB-PUB-180223-27; (necrotic) cct2<hi642Tg/hi642Tg> ZDB-PUB-040708-1; (decreased size) cct2<hi642Tg/hi642Tg> ZDB-PUB-040708-1
- cct3: (decreased size) cct3<hi383aTg/hi383aTg> ZDB-PUB-040708-1
- cct5: (decreased size) cct5<hi2972bTg/hi2972bTg> ZDB-PUB-040708-1; (circular) cct5<hi2972bTg/hi2972bTg> ZDB-PUB-040708-1
- cct7: (decreased size) cct7<hi800aTg/hi800aTg> ZDB-PUB-040708-1
- cd248b: (decreased size) AB + MO1-cd248b ZDB-PUB-190828-7
- cdc25b: (decreased size) WT + MO2-cdc25b ZDB-PUB-120928-30; (decreased size) WT + MO1-cdc25b ZDB-PUB-120928-30; (decreased size) cdc25b<cz319/cz319> ZDB-PUB-120928-30
- cdc37: (decreased size) cdc37<hi2062Tg/hi2062Tg> ZDB-PUB-040708-1
- cdc6: (apoptotic process increased occurrence) cdc6<tsu4305/tsu4305> ZDB-PUB-171007-1; (morphology) cdc6<tsu21cd/tsu21cd> ZDB-PUB-171007-1; (increased amount) cdc6<tsu4305/tsu4305> ZDB-PUB-171007-1
- cdh2: (decreased size) cdh2<hi1389Tg/hi1389Tg> ZDB-PUB-040708-1; (surface feature shape) cdh2<hi1389Tg/hi1389Tg> ZDB-PUB-040708-1; (malformed) AB + CRISPR10-cdh2 + CRISPR11-cdh2 + CRISPR12-cdh2 ZDB-PUB-241025-10
- cdh6: (decreased size) WT + MO3-cdh6 ZDB-PUB-110602-10; (decreased size) WT + MO2-cdh6 ZDB-PUB-070303-8; (decreased size) WT + MO1-cdh6 ZDB-PUB-070303-8; 2 more
- cdipt: (decreased size) cdipt<hi559Tg/hi559Tg> ZDB-PUB-040708-1; (swollen) cdipt<nt9/nt9> ZDB-PUB-050318-11
- cdk1 (cyclin dependent kinase 1): (decreased size) cdk1<hi3235Tg/hi3235Tg> ZDB-PUB-040708-1; (edematous) cdk1<hi3235Tg/hi3235Tg> ZDB-PUB-040708-1
- cdkl1: (decreased size) AB + MO1-cdkl1 ZDB-PUB-110713-71
- cdkl5: (decreased length) cdkl5<sa21938/sa21938> (AB) ZDB-PUB-220607-24; (posterior region decreased width) cdkl5<sa21938/sa21938> (AB) ZDB-PUB-220607-24; (anterior region decreased width) cdkl5<sa21938/sa21938> (AB) ZDB-PUB-220607-24; 4 more
- cebpb: (decreased amount) WT + MO1-cebpb ZDB-PUB-181005-4
- cenph: (opaque) WT + MO1-cenph + MO2-cenph + MO5-tp53 ZDB-PUB-100625-28; (apoptotic) WT + MO1-cenph + MO2-cenph + MO5-tp53 ZDB-PUB-100625-28; (opaque) cenph<tsu055Gt/tsu055Gt> ZDB-PUB-100625-28; 2 more
- cenpl (centromere protein L): (decreased size) cenpl<hi3505Tg/hi3505Tg> ZDB-PUB-040708-1
- cenpn: (decreased size) cenpn<hi3634Tg/hi3634Tg> ZDB-PUB-040708-1
- cenpt: (decreased size) WT + MO3-cenpt ZDB-PUB-171212-11
- cenpw: (flattened) WT + MO11-tp53 + MO2-cenpw ZDB-PUB-110816-18; (flattened) WT + MO2-cenpw ZDB-PUB-110816-18; (flattened) WT + MO1-cenpw ZDB-PUB-110816-18
- cep55l: (cellularity) cep55l<e48/e48> ZDB-PUB-150211-5
- cerkl (CERK like autophagy regulator): (decreased size) WT + MO1-cerkl ZDB-PUB-130610-81
- cert1a: (decreased size) WT + MO2-cert1a ZDB-PUB-080422-17
- cfdp1: (decreased amount) cfdp1<nub36/nub36> ZDB-PUB-210515-13; (decreased amount) cfdp1<nub36/+> ZDB-PUB-210515-13
- cfl1: (quality) cfl1<hi3736aTg> ZDB-PUB-060503-2
- cga (glycoprotein hormones, alpha polypeptide): (orientation trunk) WT + MO1-cga ZDB-PUB-080722-6
- chd2: (decreased size) WT + MO1-chd2 ZDB-PUB-240825-12; (decreased size) WT + MO1-chd2 ZDB-PUB-131218-5
- chd3: (morphology) WT + MO2-chd3 ZDB-PUB-151109-1
- chd5: (decreased size) WT + MO2-chd5 ZDB-PUB-150621-4; (cell death increased occurrence) WT + MO2-chd5 ZDB-PUB-150621-4
- chd7: (flattened) AB + MO1-chd7 ZDB-PUB-120301-9; (neuroblast decreased amount) TU + MO8-chd7 ZDB-PUB-160716-5; (osteoblast activation quality) chd7<iaf17/iaf17> ZDB-PUB-240314-5; 9 more
- chd8: (increased size) WT + MO2-chd8 ZDB-PUB-140708-2; (increased size) WT + MO1-chd8 ZDB-PUB-140708-2; (increased size) WT + MO3-chd8 ZDB-PUB-140708-2; 2 more
- chm: (morphology) chm<rk10/rk10> (TL) ZDB-PUB-170224-2
- chmp6b: (necrotic) chmp6b<hi3017Tg/hi3017Tg> ZDB-PUB-040708-1; (decreased size) chmp6b<hi3017Tg/hi3017Tg> ZDB-PUB-040708-1
- chn: (skeletal system development arrested) chn<b146> (AB) ZDB-PUB-961014-987
- chrd: (decreased size) WT + MO1-chrd ZDB-PUB-080212-1; (decreased size) chrd<tm84/tm84> ZDB-PUB-970210-8; (decreased size) WT + TALEN1-chrd ZDB-PUB-180913-27; 6 more
- chrdl2: (decreased size) WT + MO1-chrdl2 ZDB-PUB-100317-27; (decreased size) WT + MO2-chrdl2 + MO4-tp53 ZDB-PUB-100317-27; (decreased size) WT + MO2-chrdl2 ZDB-PUB-100317-27
- chst6: (deformed) chst6<ibg2/ibg2> (AB) ZDB-PUB-241207-2; (deformed) chst6<ibg3/ibg3> (AB) ZDB-PUB-241207-2; (deformed) chst6<ibg1/ibg1> (AB) ZDB-PUB-241207-2
- chsy1: (bulbous) WT + MO2-chsy1 + MO4-tp53 ZDB-PUB-101209-20; (bulbous) WT + MO1-chsy1 ZDB-PUB-101209-20
- ciao1: (decreased area) ciao1<hsi21/hsi21> (AB) ZDB-PUB-240227-9
- clasp1b: (structure) clasp1b<hi2820Tg/hi2820Tg> ZDB-PUB-040708-1; (necrotic) clasp1b<hi2820Tg/hi2820Tg> ZDB-PUB-040708-1; (flat) clasp1b<hi2820Tg/hi2820Tg> ZDB-PUB-040708-1
- clcn7: (has extra parts of type brain late endosome) AB + MO1-clcn7 ZDB-PUB-190315-5; (has extra parts of type brain lysosome) AB + MO1-clcn7 ZDB-PUB-190315-5; (has extra parts of type pharyngeal arch 1 late endosome) AB + MO1-clcn7 ZDB-PUB-190315-5; 4 more
- cldn7a: (decreased size) WT + MO1-cldn7a ZDB-PUB-141203-70
- clint1a: (decreased size) clint1a<hi1520Tg/hi1520Tg> ZDB-PUB-040708-1; (epidermal cell morphology) zf106Tg + MO1-clint1a ZDB-PUB-180913-26; (decreased size) clint1a<hi1520Tg/hi1520Tg> ZDB-PUB-080826-21; 1 more
- cln5: (increased amount) WT + MO1-cln5 ZDB-PUB-220611-4; (increased distribution) WT + MO1-cln5 ZDB-PUB-220611-4
- clp1 (cleavage factor polyribonucleotide kinase subunit 1): (deformed) clp1<amc1/amc1> ZDB-PUB-140513-86
- clpb: (decreased size) WT + MO2-clpb ZDB-PUB-150205-8
- clstn1: (decreased amount) clstn1<uw7/uw7> ZDB-PUB-170508-7
- cltca: (circular) cltca<hi2462Tg/hi2462Tg> ZDB-PUB-040708-1; (decreased size) cltca<hi2462Tg/hi2462Tg> ZDB-PUB-040708-1
- cnot1: (decreased size) cnot1<hi4201bTg/hi4201bTg> ZDB-PUB-080826-21; (decreased size) cnot1<hi4201bTg/hi4201bTg> ZDB-PUB-040708-1; (edematous) cnot1<hi4201bTg/hi4201bTg> ZDB-PUB-040708-1; 1 more
- cnr1: (decreased amount) WT + MO2-cnr1 ZDB-PUB-191231-1
- cntrob: (decreased size) WT + MO1-cntrob ZDB-PUB-180223-1
- coa6: (decreased size) WT + MO1-coa6 ZDB-PUB-180725-5
- coasy: (edematous) AB + MO1-coasy ZDB-PUB-161129-5
- cobl: (decreased size) AB + MO3-cobl ZDB-PUB-121206-35; (decreased size) AB + MO4-cobl ZDB-PUB-121206-35; (decreased size) EKW + MO1-cobl ZDB-PUB-101209-18
- cobll1a: (decreased size) cobll1a<hn17/hn17> (TU) ZDB-PUB-240503-14
- cobll1b: (deformed) WT + CRISPR1-cobll1b + CRISPR3-cobll1b ZDB-PUB-221210-9
- col11a2: (decreased size) WT + MO1-col11a2 ZDB-PUB-090731-13; (malformed) WT + MO1-col11a2 ZDB-PUB-090731-13
- col1a1a: (flattened) col1a1a<dc124/+> ZDB-PUB-170508-2
- col8a1a: (malformed) col8a1a<m208/m208> (AB) ZDB-PUB-970210-10
- copa: (morphology) copa<hi1872Tg/hi1872Tg> ZDB-PUB-040708-1; (cuboid) copa<hi1872Tg/hi1872Tg> ZDB-PUB-040708-1
- cops6: (decreased size) AB + MO1-cops6 ZDB-PUB-100105-30
- copz1: (decreased size) copz1<hi528Tg/hi528Tg> ZDB-PUB-040708-1; (decreased width) copz1<hi528Tg/hi528Tg> ZDB-PUB-040708-1
- cox5aa: (shape) WT + MO1-cox5aa ZDB-PUB-070907-25
- cox5ab: (shape) WT + MO1-cox5ab ZDB-PUB-070907-25
- cpsf1: (decreased size) cpsf1<zdfI8a12/zdfI8a12> (AB) ZDB-PUB-110221-22; (decreased size) cpsf1<hi2675Tg/hi2675Tg> ZDB-PUB-040708-1
- cpsf3: (decreased size) cpsf3<hi2666Tg/hi2666Tg> ZDB-PUB-040708-1
- cpsf4: (decreased size) cpsf4<hi1Tg/hi1Tg> ZDB-PUB-961219-19; (decreased size) cpsf4<hi1364bTg/hi1364bTg> ZDB-PUB-040708-1; (decreased size) cpsf4<hi1Tg/hi1Tg> ZDB-PUB-040708-1
- crbn: (decreased size) WT + MO3-crbn ZDB-PUB-190507-40; (decreased size) WT + MO2-crbn ZDB-PUB-190507-40
- creb3l2: (decreased length) creb3l2<m662/m662> (AB) ZDB-PUB-110713-27; (decreased length) creb3l2<m662/m662> (AB) ZDB-PUB-970210-31
- crispld2: (apoptotic process increased occurrence) WT + MO3-crispld2 + MO4-tp53 ZDB-PUB-150825-57; (apoptotic process increased occurrence) WT + MO3-crispld2 ZDB-PUB-150825-57
- crtap (cartilage associated protein): (increased ratio whole organism) crtap<upv1/upv1> ZDB-PUB-200403-81
- csf1ra: (has fewer parts of type xanthophore) csf1ra<tg17/tg17> ZDB-PUB-970210-33; (has fewer parts of type xanthophore) csf1ra<tb213c/tb213c> ZDB-PUB-970210-33; (has fewer parts of type xanthophore) csf1ra<tm236b/tm236b> ZDB-PUB-970210-33; 23 more
- csnk1a1: (decreased size) csnk1a1<hi1002Tg/hi1002Tg> ZDB-PUB-040708-1
- csrnp1b: (decreased size) WT + MO1-csrnp1b ZDB-PUB-090629-18; (decreased size) WT + MO2-csrnp1b ZDB-PUB-090629-18
- cstf3: (pointed) cstf3<hi2908Tg/hi2908Tg> ZDB-PUB-040708-1; (decreased width) cstf3<hi2908Tg/hi2908Tg> ZDB-PUB-040708-1
- ctbp2a: (melanocyte increased amount) w47Tg + MO3-ctbp2a + MO4-ctbp2a ZDB-PUB-110110-12; (melanocyte increased amount) WT + MO4-ctbp2a ZDB-PUB-110110-12; (melanocyte increased amount) WT + MO3-ctbp2a ZDB-PUB-110110-12
- ctcf: (shape) WT + CRISPR1-ctcf ZDB-PUB-180504-13; (decreased size) ctcf<hi870Tg/hi870Tg> ZDB-PUB-070711-15; (decreased size) ctcf<upo370/upo370> ZDB-PUB-210915-2; 1 more
- ctdnep1b: (decreased size) WT + MO1-ctdnep1b ZDB-PUB-141203-70
- ctdp1: (decreased size) ctdp1<hi998Tg/hi998Tg> ZDB-PUB-040708-1; (decreased width) ctdp1<hi998Tg/hi998Tg> ZDB-PUB-040708-1; (pointed) ctdp1<hi998Tg/hi998Tg> ZDB-PUB-040708-1
- ctnnb1: (necrotic) WT + MO2-ctnnb1 ZDB-PUB-060313-12; (decreased size) ctnnb1<hg101/hg101> ZDB-PUB-180607-7
- ctnnb2 (catenin, beta 2): (aplastic) ctnnb2<p1/p1> ZDB-PUB-100211-28; (necrotic) WT + MO1-ctnnb2 ZDB-PUB-060313-12; (absent) ctnnb2<p1> ZDB-PUB-121019-8
- ctps1a: (morphology) AB + MO1-ctps1a ZDB-PUB-180923-1
- cul4a: (decreased size) WT + MO1-cul4a ZDB-PUB-190507-40
- cul4b: (decreased size) WT + MO2-cul4b ZDB-PUB-190507-40
- cwc25: (decreased size) cwc25<hi1858aTg/hi1858aTg> ZDB-PUB-040708-1; (pointed) cwc25<hi1858aTg/hi1858aTg> ZDB-PUB-040708-1
- cxcr3.2: (macrophage decreased amount) cxcr3.2<hu6044/hu6044>; ump2Tg (AB/TL) ZDB-PUB-190919-9
- cygb1: (decreased amount) cygb1<sud20/sud20> (RW) ZDB-PUB-201229-21; (flattened) RW + MO1-cygb1 ZDB-PUB-201229-21; (decreased amount) RW + MO1-cygb1 ZDB-PUB-201229-21; 2 more
- cyld (CYLD lysine 63 deubiquitinase): (malformed) AB + MO1-cyld ZDB-PUB-100105-30
- cyld2: (decreased size) AB + MO1-cyld2 ZDB-PUB-100105-30
- cyp11a1.2: (decreased size) AB + MO2-cyp11a1.2 ZDB-PUB-130610-78
- cyp26b1: (decreased size) WT + MO3-cyp26b1 ZDB-PUB-070711-40
- dcaf7 (ddb1 and cul4 associated factor 7): (decreased size) dcaf7<hi3812Tg/hi3812Tg> ZDB-PUB-060616-39; (circular) dcaf7<hi3812Tg/hi3812Tg> ZDB-PUB-040708-1
- dct: (melanocyte irregular spatial pattern) WT + MO1-dct ZDB-PUB-201027-5
- ddb1: (decreased size) ddb1<m863/m863> ZDB-PUB-150801-8; (flattened) ddb1<m863/m863> ZDB-PUB-150801-8
- ddf: (integument texture) ddf<ta50> ZDB-PUB-970210-21; (retracted) ddf<ta50> ZDB-PUB-970210-21; (shape) ddf<ta50> ZDB-PUB-970210-21; 3 more
- ddx11 (DEAD/H-box helicase 11): (anterior region increased length) WT + MO1-ddx11 ZDB-PUB-150620-6; (anterior region increased length) WT + MO2-ddx11 ZDB-PUB-150620-6
- ddx18: (decreased width) ddx18<hi1727Tg/hi1727Tg> ZDB-PUB-040708-1; (decreased size) ddx18<hi1727Tg/hi1727Tg> ZDB-PUB-040708-1; (decreased size) ddx18<hi1727Tg/hi1727Tg> ZDB-PUB-110613-24
- ddx27: (decreased size) ddx27<hi1086aTg/hi1086aTg> ZDB-PUB-040708-1
- ddx3xb: (decreased size) WT + MO1-ddx3xb ZDB-PUB-151109-1
- ddx46: (quality) ddx46<hi2137Tg> ZDB-PUB-060503-2
- ddx51: (decreased size) ddx51<hi2289Tg/hi2289Tg> ZDB-PUB-040708-1
- ddx54: (decreased size) ddx54<hi1447Tg/hi1447Tg> ZDB-PUB-040708-1
- ddx55: (decreased size) ddx55<hi215Tg/hi215Tg> ZDB-PUB-040708-1
- ddx56: (decreased width) ddx56<hi3073Tg/hi3073Tg> ZDB-PUB-040708-1
- def6a: (anterior region flattened) WT + MO2-def6a ZDB-PUB-111115-2
- dfd: (decreased size) dfd<tj241a/tj241a> ZDB-PUB-970210-19
- dharma: (morphology) dharma<th211/th211> ZDB-PUB-970210-9
- dhfr: (apoptotic) WT + MO1-dhfr + MO3-dhfr ZDB-PUB-111129-31
- dhps: (decreased size) AB + MO3-dhps ZDB-PUB-240929-11; (decreased size) AB + MO2-dhps ZDB-PUB-240929-11
- dhx15: (decreased size) dhx15<hg92/hg92> ZDB-PUB-191108-19; (apoptotic process increased occurrence) dhx15<hg92/hg92> ZDB-PUB-191108-19; (apoptotic) dhx15<hg92/hg92> ZDB-PUB-191108-19; 1 more
- dhx16: (decreased size) AB + MO1-dhx16 ZDB-PUB-110328-1; (necrotic) dhx16<hi4049Tg/hi4049Tg> ZDB-PUB-110328-1; (decreased size) dhx16<t792/+>; dhx16<hi4049Tg/+> ZDB-PUB-110328-1; 3 more
- dhx30: (cytoplasmic stress granule decreased distribution) dhx30<zf3562/zf3562> (AB) ZDB-PUB-210523-1; (cytoplasmic stress granule decreased amount) dhx30<zf3562/zf3562> (AB) ZDB-PUB-210523-1
- dhx33: (decreased size) dhx33<sz1/sz1> ZDB-PUB-160908-1
- dhx34: (decreased size) WT + MO2-dhx34 ZDB-PUB-110119-26; (decreased size) WT + MO1-dhx34 ZDB-PUB-110119-26
- dicer1 (dicer 1, ribonuclease III): (melanocyte decreased amount) dicer1<sa9205/sa9205> ZDB-PUB-190308-12; (morphology) dicer1<sa9205/sa9205> ZDB-PUB-190308-12; (melanocyte decreased amount) WT + MO1-dicer1 ZDB-PUB-190308-12; 4 more
- dio2 (iodothyronine deiodinase 2): (orientation trunk) WIK + MO1-dio2 ZDB-PUB-091023-10
- disp1: (retracted) disp1<th6/th6> ZDB-PUB-970210-21
